# FOXN4 human tf ARCHS4 coexpression

Organism: Homo sapiens
Source: Enrichr library ARCHS4 TFs Coexp
Set type: genes whose expression correlates most with the named gene across public RNA-seq samples
Resource: http://amp.pharm.mssm.edu/archs4

Genes (299):
DDX11, FOXG1, DYNC2I1, OR13E1P, DDX47, FOXD4L4, CHST10, PYGO1, YLPM1, DISP3, KIF4A, CCAR1, FAM81B, ASPM, RP11-250H24.2, CDKN1B, RP11-302B13.1, ARHGAP33, IRX5, DPY19L1P1, KLHDC10, KIF24, SLC25A5P4, FMN2, H2AC10P,
DIP2C-AS1, RTKN2, TTC7B, SNX18P8, GPR173, MYO15A, TSGA10IP, CDK19, RP11-429P3.2, DYNLT2B, CACNG5, FBXO5, SLC35E3, MCIDAS, DZIP1, ADGRB2, EYA2, AP1M1, GPR161, CCNO, NUF2, PSRC1, TEDC2, KIF2C, NVL,
NEK5, RP1-200G19.1, ARK2C, MIS18BP1, CREBBP, KNSTRN, TRIM24, CATSPER3, CDH23, ARL6IP1, CYLC2, RP11-5A11.1, CHAF1A, PI4KAP2, ZNF462, RP11-382J24.2, MTCL2, AC018755.16, STIL, KIF14, PCDHB6, ZAN, CTD-2218G20.1, TOP2A, SOX9,
OR10AD1, MPPED2, RP11-412B14.2, UBE2C, ZNF674, DNAI3, MYEF2, RPL34P18, DRAXIN, CDK1, ZNF385C, BOC, CFAP141, MAP1LC3BP1, ZNF766, AUTS2, TTC29, COQ4, C21orf58, RP11-231P20.5, ABHD11, BUB1B, BRD8, CELSR3, CLASP2,
RSPO1, KIFC1, POU3F4, IFT140, CBX2, SMC4, TTK, RP11-603B24.1, IGSF9, DNAH7, FANCA, RP11-381E24.4, CENPV, TNRC18P1, DNAJB3P, RP11-510I21.1, RP5-859M6.1, SENP6, KRTAP5-9, ACSM5P1, SPPL3, SSMEM1, INCENP, PKD1P6, CYP51A1P2,
CCDC187, SPACA6, KCNG4, GAB4, E2F7, PROSER3, CENPF, ALMS1P1, CDC20B, ARID1A, EZH2, MROH7, CSMD2, RP11-124L9.2, DCAF7, FAM27E2, AC073065.3, RP11-175B9.2, GPSM2, VSTM5, LRRC37A4P, MAST2, CFAP210, CH17-39B16.2, ZDHHC22,
CEP57L1, RP11-638L3.4, DNAL1, HCG22, C5AR2, CTD-2135J3.4, CDC25B, GS1-44D20.1, CDH24, NDC80, PHF21B, SETBP1, AURKB, MKI67, IQCC, KIF18B, TUBAP4, RAD21, RSPH3, ZNF585B, C6orf118, ORC6, NEIL3, NPAS3, DRC1,
RPSAP55, CIMAP1A, BTBD9, FTH1P20, AMH, ZMYND10, SOX2, NCOA5, USP1, LRRC37A7P, FRMPD2B, SLED1, ESCO2, CYP27C1, C1orf94, LMX1A, FAM27E3, RP11-763B22.7, TRIM41, EFHC1, GABPB1, SGO2, PIMREG, SHH, DNAJB5P1,
TROAP, AC018892.9, WNT7A, NAV2, RP11-606M12.1, KPNA2, GATAD1, HMGB2, GTSE1, RNFT2, HMGN1P2, STARD9, CTD-2647E9.1, DAPK2, DMRTA2, TEKT2, HCAR1, POLE, ZNF283, INTS4P1, WNT10B, NUSAP1, TCERG1L, B3GAT1, SPDYE14,
KCNK10, SRGAP3, RP3-407E4.4, KCNV1, GRK4, PSMC1P8, NEK2, OR2A4, IL37, CCDC18, CYB5D1, CIMIP2A, AMZ1, DOT1L, CHST6, CCDC14, BTBD6P1, IQGAP3, TRAIP, RSPH9, WDR90, ZNF844, CYP4F25P, SDK1, KIF9,
ZSCAN18, TP73, LEMD1, ZNF536, EFNA4, KAT6B, ZNF567, PLK1, RHBDL3, AC010900.2, CFAP126, KIF20A, CROCC, CNTFR, TRIM59, NCAPGP1, RP11-39C10.1, MSH5, SMC1A, ARHGAP32, ODAD4, PRDM8, HYLS1, FTLP10, POU2AF1,
INHCAP, TPX2, AC024937.6, CCNB2, ATAD5, RADIL, CENPE, HJURP, RNF215, CCDC74B, AC073410.1, SNCAIP, RP11-152F13.13, SPEN, ECT2, KIF22, LRRC3B, RP11-563H6.1, SALL1, SRCAP, TAF4, TSSC2, ISM1, HLA-V
